TMEM208 (Homo sapiens): relations recorded in curated interaction databases

TMEM208 interacts with APOB (BioGRID) [PMID 33961781]; ATP5F1B (BioGRID) [PMID 33961781]; BACH1 (IntAct/BioGRID) [PMID 26496610]; C10orf67 (IntAct/BioGRID) [PMID 32296183]; CBR1 (IntAct/BioGRID) [PMID 26496610]; CD63 (BioGRID) [PMID 33961781]; CREB3L1 (IntAct/BioGRID) [PMID 32296183]; CSNK1E (BioGRID) [PMID 33961781]; CXCR4 (BioGRID) [PMID 33961781]; DUSP12 (BioGRID) [PMID 33961781]; EBP (IntAct/BioGRID) [PMID 32296183]; FAM209A (IntAct/BioGRID) [PMID 32296183]; FAM241A (BioGRID) [PMID 33961781]; FAM241B (BioGRID) [PMID 33961781]; FPR2 (IntAct/BioGRID) [PMID 28514442]; GPR152 (IntAct/BioGRID) [PMID 32296183]; GPRC5D (IntAct/BioGRID) [PMID 32296183]; HNF4A (BIND) [PMID 14988562]; IFITM3 (BioGRID) [PMID 33961781]; KCNJ6 (IntAct/BioGRID) [PMID 32296183]; LMNA (BioGRID) [PMID 24623722]; MFSD14B (IntAct/BioGRID) [PMID 32296183]; NDRG4 (IntAct/BioGRID) [PMID 32296183]; NDUFAF1 (BioGRID) [PMID 33961781]; PGRMC2 (IntAct/BioGRID) [PMID 32296183].
TMEM208 interacts with PRKCI (IntAct/BioGRID) [PMID 26496610]; RABAC1 (BioGRID) [PMID 33961781]; RABL3 (BioGRID) [PMID 33961781]; RDH13 (BioGRID) [PMID 33961781]; REEP2 (IntAct/BioGRID) [PMID 32296183]; REEP4 (IntAct/BioGRID) [PMID 32296183]; REEP5 (BioGRID) [PMID 33961781]; REEP6 (BioGRID) [PMID 33961781]; RETREG3 (IntAct/BioGRID) [PMID 28514442]; RNF19B (IntAct/BioGRID) [PMID 32296183]; RTN3 (BioGRID) [PMID 33961781]; RTN4 (IntAct/BioGRID) [PMID 28514442, 33961781]; SCAMP2 (BioGRID) [PMID 33961781]; SCARA5 (IntAct/BioGRID) [PMID 32296183]; SCN3B (IntAct/BioGRID) [PMID 32296183]; SIGMAR1 (BioGRID) [PMID 33961781]; SLC10A6 (IntAct/BioGRID) [PMID 32296183]; SLC30A8 (IntAct/BioGRID) [PMID 32296183]; SLC7A8 (IntAct/BioGRID) [PMID 32296183]; SPG21 (IntAct/BioGRID) [PMID 32296183]; STOM (IntAct/BioGRID) [PMID 32296183]; TMEM128 (IntAct/BioGRID) [PMID 28514442]; TMEM31 (BioGRID) [PMID 32296183]; TMX2 (IntAct/BioGRID) [PMID 32296183]; TRPC6 (BioGRID) [PMID 31266804].
TMEM208 interacts with WDR83OS (BioGRID) [PMID 31266804].